Organism: Mus musculus
Source: miEAA, GO Annotations indirect mature

microRNAs (16):
mmu-miR-466k mmu-miR-301b-3p mmu-miR-15a-5p mmu-miR-466l-5p mmu-miR-20a-5p mmu-miR-466d-5p mmu-miR-34b-5p mmu-miR-17-5p mmu-miR-16-5p mmu-miR-297a-5p mmu-miR-106a-5p mmu-miR-541-5p mmu-miR-96-3p mmu-miR-466i-5p mmu-miR-200b-3p mmu-miR-135a-5p

microRNA set: PTB domain binding (GO:0051425)
